DGIdb Drug Targets 2026
Organism: Homo sapiens
Source: Harmonizome
Sets of proteins targeted by drugs by data aggregation

## KISSPEPTIN-28
Genes: KISS1R

## CSL-360
Genes: IL3RA

## TUG-1197
Genes: FFAR4

## LV-2211
Genes: QRFPR

## GALANIN(1-10)
Genes: GALR2

## PEGINESATIDE
Genes: EPOR

## AUTOLOGOUS ANTI-CD19 CAR-EXPRESSING T-LYMPHOCYTES CLIC-1901
Genes: CD19

## BMY 45778
A bisoxazole that has formula C26H18N2O5. (Chemical Entities of Biological Interest Ontology, CHEBI_51544)
Genes: PTGIR

## INECALCITOL
Genes: VDR

## TERIFLUNOMIDE
Genes: DHODH, HMGCR

## TRIPELENNAMINE
Genes: HRH1

## MATRIX METALLOPROTEINASE INHIBITOR
Genes: FCGR3A

## INSL3 B-CHAIN ANALOGUE
Genes: RXFP2

## SD-36
Genes: STAT3

## FURAZOLIDONE
Genes: G6PD, TP53, NFE2L2

## MF101
Genes: ESR2

## N-ARACHIDONYL-Γ-AMINOBUTYRIC ACID
Genes: KAT2A, POLK, VDR

## TAS-103
Genes: TOP2A

## SIGVOTATUG
Genes: ITGB6

## MS132
Genes: WDR5

## PSN357
Genes: PYGB, PYGM, PYGL

## PIPERTRAMINE
Genes: CHRM5, CHRM4, CHRM2, CHRM3, CHRM1

## MK-8719
Genes: OGA

## COMPOUND 25 [PMID: 32023060]
Genes: KRAS

## MK-0159
Genes: CD38

## BENZYLPENICILLOYL POLYLYSINE
Poly-L-lysine (n > 40) in which 50-70% of the epsilon-amino groups are substituted with benzylpenicilloyl groups. It is used as a skin-testing reagent to detect immunoglobulin E antibodies in people with a history of penicillin allergy. (Chemical Entities of Biological Interest Ontology, CHEBI_59297)
Genes: FCER1G, FCER1A

## SCIO-323
Genes: MAPK14

## CDX-3379
Genes: ERBB3

## DIMETHYL SUCCINATE
Genes: GMNN

## NIK SMI1
Genes: MAP3K14, PRKD1, MAP4K5, LRRK2

